# TG(20:3(5Z,8Z,11Z)/18:4(6Z,9Z,12Z,15Z)/22:1(13Z))

Organism: Homo sapiens
Source: Harmonizome dataset HMDB Metabolites of Enzymes
Set type: metabolite
Association: protein-metabolite associations by manual literature curation
Measurement: association by literature curation

Genes (34):
- APOA1 (apolipoprotein A1)
- APOA4 (apolipoprotein A4)
- APOA5 (apolipoprotein A5)
- APOB (apolipoprotein B)
- APOC3 (apolipoprotein C3)
- APOE (apolipoprotein E)
- CD36 (CD36 molecule (CD36 blood group))
- CEL (carboxyl ester lipase)
- CES1 (carboxylesterase 1)
- CETP (cholesteryl ester transfer protein)
- CPT1A (carnitine palmitoyltransferase 1A)
- CPT1B (carnitine palmitoyltransferase 1B)
- CPT2 (carnitine palmitoyltransferase 2)
- DGAT1 (diacylglycerol O-acyltransferase 1)
- DGAT2 (diacylglycerol O-acyltransferase 2)
- LIPA (lipase A, lysosomal acid type)
- LIPC (lipase C, hepatic type)
- LIPE (lipase E, hormone sensitive type)
- LIPF (lipase F, gastric type)
- LIPG (lipase G, endothelial type)
- LPL (lipoprotein lipase)
- MGLL (monoglyceride lipase)
- MOGAT1 (monoacylglycerol O-acyltransferase 1)
- MOGAT2 (monoacylglycerol O-acyltransferase 2)
- MOGAT3 (monoacylglycerol O-acyltransferase 3)
- MTTP (microsomal triglyceride transfer protein)
- P4HB (prolyl 4-hydroxylase subunit beta)
- PLB1 (phospholipase B1)
- PNLIP (pancreatic lipase)
- PNLIPRP1 (pancreatic lipase related protein 1)
- PNLIPRP2 (pancreatic lipase related protein 2 (gene/pseudogene))
- PNPLA3 (patatin like domain 3, 1-acylglycerol-3-phosphate O-acyltransferase)
- PNPLA4 (patatin like domain 4, phospholipase and triacylglycerol lipase)
- SLC27A1 (solute carrier family 27 member 1)

Link: http://www.hmdb.ca/metabolites/HMDB51302
